# glomerular basement membrane development (GO:0032836)

Organism: Danio rerio
Source: FishEnrichr library GO Biological Process GeneRIF Predicted zscore
Set type: genes predicted for the term from their co-expression with genes already linked to it

Genes (70):
ahctf1, ajuba, amotl2a, arf1, aspm, aurka, brca2, buc, caprin2, ccne1, cdc25b, cdh1, chd7, chd8, creb3l2, ctcf, ctnna1, dtl, dvl2, erbb2, ezh2, fbl, fgfr1a, flna, foxc1b,
gata5, gdf3, grhl1, gspt1l, hcfc1a, hells, inppl1a, ippk, itpr3, jupa, kdm6bb, krt8, micall2a, micall2b, mmp14a, net1, ninl, nipblb, nucleolin, osr1, pak4, pard6gb, piezo1, pip5k1aa, plxnb2a.1,
prdm5, rab8a, rac1a, rock2a, ror2, sall4, sass6, sdc4, slc25a25a, ssrp1a, sulf1, tcf21, tfap2c, tjp3, tmprss4a, top2a, tp63, vclb, wls, yap1
